Gene list: SMAD protein signal transduction
Species: Danio rerio
Database: FishEnrichr library Phenotype GeneRIF Predicted zscore
Set type: genes predicted for the term from their co-expression with genes already linked to it

Genes (68):
- smad9 (SMAD family member 9)
- tnfrsf1a (tumor necrosis factor receptor superfamily, member 1a)
- il6st (interleukin 6 cytokine family signal transduce)
- sim1a (SIM bHLH transcription factor 1a)
- rab6a (RAB6A, member RAS oncogene family)
- adgra2 (adhesion G protein-coupled receptor A2)
- csrp1a (cysteine and glycine rich protein 1a)
- ltbp3 (latent transforming growth factor beta binding protein 3)
- hsp70.3 (heat shock cognate 70-kd protein, tandem duplicate 3)
- zdhhc16a (zDHHC palmitoyltransferase 16a)
- galr2b (galanin receptor 2b)
- cyp26b1 (cytochrome P450 family 26 subfamily B member 1)
- ldb2a (LIM domain binding 2a)
- avpr1ab (arginine vasopressin receptor 1Ab)
- rxfp1 (relaxin family peptide receptor 1)
- tll1 (tolloid-like 1)
- smad3a (SMAD family member 3a)
- mtf1 (metal-regulatory transcription factor 1)
- draxina (dorsal inhibitory axon guidance protein a)
- zbtb33 (zinc finger and BTB domain containing 33)
- aicda (activation induced cytidine deaminase)
- tgfb1a (transforming growth factor, beta 1a)
- tie1 (tyrosine kinase with immunoglobulin-like and EGF-like domains 1)
- mef2cb (myocyte enhancer factor 2cb)
- runx2a (RUNX family transcription factor 2a)
- lrp5 (low density lipoprotein receptor-related protein 5)
- lef1 (lymphoid enhancer binding factor 1)
- hes1 (hes family bHLH transcription factor 1)
- pdgfrb (platelet-derived growth factor receptor, beta polypeptide)
- spred2b (sprouty related EVH1 domain containing 2b)
- crb3a (crumbs cell polarity complex component 3a)
- cdh5 (cadherin 5)
- fosl2 (FOS like 2, AP-1 transcription factor subunit)
- myod1 (myogenic differentiation 1)
- egfra (epidermal growth factor receptor a (erythroblastic leukemia viral (v-erb-b) oncogene homolog, avian))
- fosab (Fos proto-oncogene, AP-1 transcription factor subunit b)
- adora2aa (adenosine A2a receptor a)
- runx1 (RUNX family transcription factor 1)
- clcn2b (chloride voltage-gated channel 2b)
- gcgrb (glucagon receptor b)
- mmp14b (matrix metallopeptidase 14b (membrane-inserted))
- pkd2 (polycystic kidney disease 2)
- serpine1 (serpin peptidase inhibitor, clade E (nexin, plasminogen activator inhibitor type 1), member 1)
- nphs1 (NPHS1 adhesion molecule, nephrin)
- kank2 (KN motif and ankyrin repeat domains 2)
- fgfrl1b (fibroblast growth factor receptor like 1b)
- dll4 (delta like canonical Notch ligand 4)
- abrab (actin binding Rho activating protein b)
- myog (myogenin)
- pcdh15a (protocadherin-related 15a)
- srgap2 (SLIT-ROBO Rho GTPase activating protein 2)
- scube1 (signal peptide, CUB domain, EGF-like 1)
- kcnip3b (potassium voltage-gated channel interacting protein 3b)
- igf2b (insulin like growth factor 2b)
- ccdc80 (coiled-coil domain containing 80)
- nr5a1a (nuclear receptor subfamily 5, group A, member 1a)
- cdx1b (caudal type homeobox 1 b)
- col12a1b (collagen, type XII, alpha 1b)
- klf2b (KLF transcription factor 2b)
- cc2d2a (coiled-coil and C2 domain containing 2A)
- nes (nestin)
- jag1b (jagged canonical Notch ligand 1b)
- mul2 (mitochondrial E3 ubiquitin protein ligase 2)
- opn4xb (opsin 4xb)
- tbx15 (T-box transcription factor 15)
- smad7 (SMAD family member 7)
- egr1 (early growth response 1)
- ednraa (endothelin receptor type Aa)
